Set: hsa-miR-4699-3p
Species: Homo sapiens
Database: Harmonizome dataset TargetScan Predicted Nonconserved microRNA Targets
Link: http://www.targetscan.org/cgi-bin/targetscan/vert_70/targetscan.cgi?mirg=hsa-miR-4699-3p
Set type: microRNA
Association: target gene-microRNA associations predicted using nonconserved miRNA seed sequences
Measurement: association by computational motif search

Genes (624):
ADARB2, PAWR, SLC6A20, ZNF407, FRG2, FRG2C, ATP23, PAH, BRD2, RSBN1L, FBXO36, NEK2, TTL, CDV3, ELK4, NCOR1, KLF3, OCIAD1, SLC31A2, ZNF33B, IFT74, BMP3, SYT15, BORCS7, MUC17,
SPTSSB, FASTKD5, FSCB, FCRL2, MKRN3, LARP7, SIPA1L1, MPZL2, TMEM236, IDO2, KIF4B, DENND2C, REXO2, SLC35D2, ADGRF1, CXCL8, TTC22, RALGPS2, PSMB4, WDR77, CNKSR2, FAM234B, LAMP2, MRPL3, TMEM202,
LARP6, TRAK1, PAFAH1B2, UBD, GYS2, ZNF33A, IFIT5, MFAP3, P2RY14, LTO1, NDUFA10, HS2ST1, SRP9, SPTSSA, ACADL, UBR5, KCNJ1, CIAPIN1, PSMA8, HSPB8, NSUN4, STYK1, SLC1A1, SNX4, TMC5,
C18orf54, MAGEL2, KCTD9, GCSAM, RNF17, ZMYM6, GTF3C3, COPA, ZRANB2, PTPN22, SEC61G, BTRC, CREB3L2, PATE1, LRRN3, KCNAB1, KIF4A, DCLK1, ZNF257, BRWD3, SEC22C, SLC35E2A, HOXD8, HMGCR, SYNJ2BP-COX16,
GINS1, SOX5, NSF, FAM120A2P, NFATC4, SPATA9, WNT10A, AGAP5, NAT2, LRRC66, BCL2L13, COX16, SLCO1B1, SMIM7, SLC25A40, GORAB, SLC5A12, ODR4, PLG, GBP4, HJURP, DCPH1, ABCB5, CASP7, ATAD2B,
DPH5, ZNF501, TES, ATG5, KCTD4, ASB5, NELFCD, RARRES1, CCDC91, ITGAV, ZNF112, HECW2, DNASE2, RABL3, KY, PTPN4, SHANK2, SARDH, CLINT1, BANK1, NOL10, BTBD7, SIMC1, PAICS, KANSL2,
TMED7, SAMD12, RFX6, P2RY10, TENT5D, ZYG11A, CEP192, CDH10, C1D, SIRPD, PON1, ZNF680, ELOC, OLAH, TSEN15, PTPRJ, ZNF682, MECOM, CSNK1A1L, CNOT4, PKLR, ZDHHC15, TRDN, SLITRK6, RBM12B,
KRR1, NPY2R, SUN3, SGPP1, KDM1B, MILR1, ASAH1, HBS1L, NANOG, XG, TNFSF11, SLC66A3, FCRL1, RIC1, DHX9, RFPL4B, TMEM41B, SET, NEDD4, TRMT10A, EHHADH, ZNF396, ANLN, ZNF492, TMEM220,
TIMMDC1, HIF1A, ANAPC4, ARL1, AGAP9, TPH2, PIGG, KCNV1, INHBA, AGAP11, ZNF197, HACD4, RHOU, PCDHB6, ATP1A2, PDLIM5, TCHHL1, GABRG1, ADH1B, CLN6, MYBL1, ITIH6, RNF7, CCDC71L, SENP7,
CMBL, ZFY, PLCH1, TRAPPC13, RAD17, AMPH, AGAP7P, CMAS, DCN, ZFR2, PSMG2, AGAP4, AZIN1, AGAP6, MCUR1, TCP10L2, ZNF254, DDX3Y, DDX60, ING3, MIA3, BBOF1, IL26, PCDH20, SMIM15,
FKBP7, NAP1L3, SLC27A2, PAQR4, PEX3, TMEM67, MIER1, INSL3, OMD, CHSY3, MTNAP1, SEPTIN14, NETO2, UGT8, HECTD2, PPM1L, ITPA, RSL24D1, TMEM65, MFAP3L, CDADC1, NDUFA5, OPTN, RASA1, NAT1,
GLRA3, WDR17, ZWILCH, FAM241A, C8orf34, PDS5A, UTY, SYNPO2, JKAMP, CYB5B, BROX, USP6, DMXL2, RBM11, SLF2, RTCA, MPV17L, PDE10A, PITPNB, DNAH5, ATP5F1A, ZNF326, ZNF136, QTRT2, DNHD1,
DNAJC25, CYP20A1, TPGS2, MCM8, IDE, SPRTN, MEIOC, GLIPR1L2, PLVAP, ODAM, ZNF674, ZNF721, PSMC2, MMP13, DUSP10, SNRNP48, CCDC34, ZSCAN30, USP45, OSBPL9, MPV17, FOSB, PRP4K, CMTM6, ZNF614,
UBE2E2, C5orf22, SLC28A3, GZF1, C1QB, LETM1, TCP10L3, DDX18, DHX36, TP53RK, LRRIQ3, CHRNB1, DTL, REST, SYAP1, DELE1, OPN3, DCAF7, PKIB, SOD2, RPS6KB1, SPEF2, HTR3B, GUCY1A1, CDK12,
CLVS1, DNAAF4, CMSS1, BNIP3, SOX7, MBD2, C1GALT1, VCPKMT, DNER, ZSCAN5A, GABRA4, ABHD10, ENPP4, RNF180, EID2, MAT2A, C1QTNF9, MTMR1, AKAP7, PCDH11Y, KLF13, PCDH11X, ISCA2, SRFBP1, ZCRB1,
SACM1L, DPYD, KCNA4, SEC24A, DSC2, KCTD18, EIF3J, EPGN, NPY1R, CCDC9B, PARD6B, CHRNB4, MAT2B, KBTBD3, KLHL5, CMPK1, NUP88, GSTA4, TWSG1, TAF5L, LRRC40, AKAP11, KRTAP2-3, UBE2D1, KIF14,
SC5D, GPLD1, RAB23, HAUS6, USP51, UCHL5, GAD2, MN1, PCYOX1, TRMT11, ZNF165, TMEM98, HMGCLL1, ADAM22, SERBP1, TUT7, ARAP2, FGD2, NELFA, MAPK1, TSHR, SNX13, PMP2, PRIM1, UBE2Q2,
BNIPL, HOMER1, DENND11, COA5, DUSP19, OTUD4, GNG12, GPR34, INPP4A, TMEM107, CDK7, SPACA1, SLC30A9, MYO5B, BRINP3, BLID, SLC9C1, RAB39A, RAB27A, FBN1, DMP1, ACAT1, EIF1AY, TAF4B, RNF32,
VEPH1, MYO1D, CLLU1, KCNJ11, PRKDC, MRPL35, FAABTP, SSX3, AP1S3, KCNC1, PRRG1, ABCG2, ARF6, BBS9, AGO3, ATP6V1C2, ERICH3, CTAGE1, PTAR1, ZNF786, GPR4, CCT5, LRRC19, JADE3, PLD1,
STRAP, ZNF835, SRP19, EEF1A1, NAPG, ZNF451, ALDOB, NKAIN3, ECHDC1, TDG, SYT16, WDR4, C9, BMERB1, CREBRF, SRSF1, ARMC2, TMED10, SDC2, CALHM5, UBXN6, PCNP, WDR11, CAVIN4, EARS2,
C5orf24, NEK7, F2RL2, GABARAPL1, TNFRSF10A, TRAPPC2, AGGF1, SYNPR, WDR91, PHKB, VAV3, FAM220A, RFX3, CD200R1, APC, NOM1, NFYB, ORC3, WDR89, HMGB2, ABI3BP, STRIP2, BMP6, DYNC2I1, SLC39A12,
SUZ12, PIGA, CALD1, WNT5B, GALNT7, ANKRD46, MICU3, CYB5R4, NUP54, SPATA31A6, PEG3, UTP25, MAK, PRRX1, NAA16, JPH2, ARMH4, SMYD4, LARS1, ZNF107, WDR5B, HMGN2, KLHL28, EXO1, RBPJ,
DICER1, GRIA4, PNMA8A, ATP11B, EIF5, CYCS, HAUS1, RCBTB1, PLN, FREM2, FAM3C, FGFBP2, MRPS9, CTSV, ACER2, ZEB2, GJB1, DYNLT3, DHX35, EGFR, TRMT10C, ZNF322, HMBOX1, ZNF90, COG6,
SCRG1, SASS6, SEMA3D, VPS37A, CLXN, ELP1, KIF18A, CEP78, ZNF420, CCL11, LTV1, HTR2A, ZNF318, MYOCD, ZIC1, ZNF484, CALCR, GGPS1, ATMIN, KLHL13, TP53BP2, SLC15A5, CHST4, GAS2, UBN2,
ZNF253, PTPRQ, TSPAN10, ADPGK, OTOGL, SLC2A10, SRP72, CD58, FRA10AC1, LAMA4, AARD, HNRNPLL, SLC31A1, REDIC1, GEN1, PPA1, DNMT3A, ZNF516, SLC25A3, ATM, ZC2HC1A, CHML, CDH19, RELN
